Gene set: HP_ABNORMAL_TRACHEOBRONCHIAL_MORPHOLOGY
Species: Homo sapiens
Database: MSigDB 2026.2.Hs, Human Phenotype Ontology
Description: Abnormal tracheobronchial morphology
Exact source: HP:0005607

Members (402):
ABCA3, ACD, ADAMTSL2, AFF4, AGR2, AHDC1, ALDH18A1, AMER1, ARHGEF1, ARL2BP, ARNT2, ARSL, ATM, ATP11A, B2M, B3GALT6, BACH2, BAZ1B, BLM, BLNK, BMPER, BRAF, BRCA1, BRCA2, BRIP1,
BRWD1, BTK, BTNL2, BUB1, BUD23, C1QB, CARD10, CARD11, CARMIL2, CASP8, CCDC39, CCDC40, CCNO, CD19, CD79A, CD79B, CD8A, CEACAM3, CEACAM6, CEP295, CFAP221, CFAP298, CFAP300, CFAP54, CFAP74,
CFTR, CHD6, CHD7, CIROZ, CLCA4, CLIP2, CLXN, COL2A1, COL4A5, COL4A6, CR2, CTC1, CTLA4, CXCR4, CYBA, CYBB, CYBC1, CYP2A6, DAW1, DCHS1, DCLRE1C, DCTN4, DDR2, DDRGK1, DHCR7,
DIAPH1, DICER1, DKC1, DNAAF1, DNAAF11, DNAAF19, DNAAF2, DNAAF3, DNAAF4, DNAAF5, DNAAF6, DNAH1, DNAH11, DNAH5, DNAH7, DNAH9, DNAI1, DNAI2, DNAJB13, DNAJC30, DNAL1, DNMT3B, DOCK11, DOCK8, DPP9,
DRC1, DRC2, DRC4, DSP, EBP, EDNRA, EGFR, EHMT1, EIF4H, ELN, EMC1, EMILIN1, ERBB2, ERCC4, ERCC6, ERF, ESAM, EXTL3, FAAP100, FAM13A, FANCA, FANCB, FANCC, FANCD2, FANCE,
FANCF, FANCG, FANCI, FANCL, FANCM, FASLG, FAT4, FBLN5, FBN1, FBN2, FCGR2A, FGF20, FGFR1, FGFR2, FKBP6, FLNA, FLNB, FLT3LG, FNIP1, FOXF1, FOXI1, FOXJ1, FOXN1, FRAS1, FREM2,
GAS2L2, GCLC, GFRA1, GLMN, GMNN, GNPTAB, GREB1L, GRIP1, GSTM3, GTF2I, GTF2IRD1, GTF2IRD2, HDAC4, HESX1, HFE, HK1, HLA-DPB1, HLA-DRB1, HMOX1, HOXD13, HRAS, HYDIN, HYLS1, ICOS, ICOSLG,
IDS, IDUA, IFT56, IGHG2, IGHM, IGKC, IGLL1, IKBKG, IKZF2, IL10RB, IL17RA, IL21R, IL2RG, IL6ST, IRF1, IRF4, IRF8, IRF9, ITGA8, ITPR3, JKAMP, KAT6A, KCNJ10, KCNN4, KEAP1,
KIF22, KIF7, KMT2C, KRAS, KRT14, KRT5, LAT, LBR, LIMK1, LMBRD1, LRBA, LRRC56, LRRC8A, LTBP3, LTBP4, MAD2L2, MAGT1, MALT1, MAP3K7, MAP3K8, MCIDAS, METTL27, MGP, MID1, MIF,
MPEG1, MUC5B, MYCN, MYH11, MYRF, NBN, NCF1, NCF2, NCF4, NCKAP1L, NDUFA6, NEK10, NFKB1, NFKB2, NHEJ1, NHP2, NME5, NME8, NOP10, NOTCH3, NPM1, ODAD1, ODAD2, ODAD3, ODAD4,
OFD1, ORC4, ORC6, OTX2, PAICS, PAK2, PALB2, PARN, PAX3, PCNT, PDGFRB, PGM3, PI4KA, PIK3CA, PIK3CD, PIK3R1, PLD4, POLA1, POLD1, POLD3, POLE, POLG, POLR1A, POLR1B, POLR1C,
POLR1D, POR, PPP2R1B, PRKN, PROKR2, PRRX1, PTBP1, PTCRA, RAB3GAP2, RAC1, RAC2, RAD51, RAD51C, RAI1, RALGAPA1, RAP1B, RASGRP1, RBSN, RET, RFC2, RFWD3, RFX5, RFX7, RIN2, RIPK1,
RMRP, RNU4-2, RNU5B-1, RNU6ATAC, RPGR, RPL5, RSPH1, RSPH3, RSPH4A, RSPH9, RSPO2, RTEL1, SALL1, SASH3, SCAF4, SCNN1A, SCNN1B, SCNN1G, SCUBE3, SEC61A1, SEMA3E, SERPINA1, SETD2, SFTPA1, SFTPA2,
SFTPC, SGSM3, SLC11A1, SLC12A2, SLC26A2, SLC26A4, SLC26A9, SLC29A3, SLC34A2, SLC41A1, SLC67A1, SLC6A14, SLC9A3, SLF2, SLX4, SMAD4, SMARCA2, SNRPB, SOX2, SOX3, SOX9, SPAG1, SPEF2, SPI1, STAT1,
STAT3, STK36, STK4, STN1, STX1A, STX3, SYK, TAFAZZIN, TAP1, TAP2, TBL2, TBX4, TCF3, TCOF1, TERC, TERT, TET2, TGFB1, TINF2, TMEM270, TNFRSF13B, TNFRSF13C, TNFRSF9, TONSL, TP73,
TPP2, TRAF3, TRIM2, TRRAP, TTC12, TYMS, UBA2, UBE2T, UNC119, USB1, USP26, USP9X, VPS37D, WBP11, WDR1, WDR26, WFDC2, WNT3, WNT7A, WNT9B, WRAP53, XRCC2, ZEB2, ZIC3, ZMYND10,
ZNF341, ZNF699
